Organism: Homo sapiens
Source: Enrichr library Virus-Host PPI P-HIPSTer 2020
Set type: human proteins that interact, or are predicted to interact, with a virus or viral protein
Resource: http://phipster.org/

Genes (13):
YWHAQ, YWHAE, SRC, SFN, GRB2, YWHAH, YWHAZ, STAT1, EP300, ATM, YWHAB, STAT3, YWHAG

Gene set: Human parechovirus 4 protease
